# brachydactyly type A1D

Organism: Danio rerio
Source: Alliance of Genome Resources disease annotations
Evidence codes: IEA electronic annotation

A brachydactyly type A1 that has material basis in heterozygous mutation in the BMPR1B gene on chromosome 4q22.

Associated genes (2):
- bmpr1bb (bone morphogenetic protein receptor type 1Bb): implicated via orthology, IEA based on BMPR1B (Hsa)
- bmpr1ba (bone morphogenetic protein receptor type 1Ba): implicated via orthology, IEA based on BMPR1B (Hsa)

Identifier: DOID:0110978
Synonyms: BDA1D; brachydactyly type A1, D
Parent terms: is a brachydactyly type A1; is a genetic disease
